Organism: Mus musculus
Source: TFLink, small- and large-scale evidence (part 2 of 2)

Targets, continued:
Mrpl9, Mrps10, Mrps12, Mrps14, Mrps15, Mrps16, Mrps18a, Mrps18b, Mrps23, Mrps26, Mrps27, Mrps28, Mrps31, Mrps35, Mrps9, Mrrf, Mrs2, Mrtfb, Ms4a4c, Msantd2, Msh2, Msh3, Msh6, Msl1, Msl2,
Msmo1, Msn, Mst1, Msto1, Mt1, Mta3, Mtarc1, Mtarc2, Mtbp, Mtch1, Mtch2, Mtcl2, Mtdh, Mterf2, Mterf4, Mtf2, Mtfr1, Mtfr1l, Mtfr2, Mtg1, Mthfd1, Mthfd2l, Mthfs, Mtln, Mtm1,
Mtmr10, Mtmr12, Mtmr14, Mtmr2, Mtmr3, Mtmr6, Mtmr9, Mtnap1, Mtnd1, Mtnd5, Mtres1, Mtrf1, Mtrr, Mttp, Mturn, Mtus1, Mtx1, Mug1, Mup20, Mup21, Mup3, Mus81, Mutyh, Mvb12a, Mvd,
Mvk, Mvp, Mx2, Mxd1, Mxd4, Mxi1, Myb, Mybl2, Myc, Mycbp, Mycbp2, Mycn, Myct1, Myd88, Mydgf, Myh15, Myh7, Myl12b, Myl4, Myl6b, Mylip, Mylk3, Mynn, Myo10, Myo15b,
Myo18a, Myo1b, Myo1c, Myo1e, Myo1f, Myo1g, Myo9a, Mypop, Myrf, Mysm1, Myzap, Mzf1, Mzt1, N4bp1, N4bp2, N4bp2l1, N4bp2l2, N4bp3, Naa12, Naa15, Naa25, Naa30, Naa38, Naa40, Naa50,
Naa60, Naaa, Nab1, Nab2, Nabp1, Nabp2, Nacc1, Nacc2, Nadk, Nadk2, Nadsyn1, Nae1, Nampt, Nanos1, Nanos3, Nans, Nap1l4, Napa, Napb, Napepld, Naprt, Narf, Nat10, Nat8f1, Nat8f4,
Nat9, Naxd, Nbeal2, Nbr1, Ncald, Ncapd2, Ncapg2, Ncaph, Ncbp1, Ncf2, Nck1, Nck2, Nckap1, Nckap1l, Nckap5l, Nckipsd, Ncln, Ncoa2, Ncoa4, Ncoa5, Ncoa7, Ncs1, Ncstn, Ndc1, Ndc80,
Ndel1, Ndfip2, Ndnf, Ndor1, Ndp, Ndrg1, Ndrg2, Ndrg3, Ndufa11, Ndufa13, Ndufa3, Ndufa5, Ndufa6, Ndufa8, Ndufab1, Ndufaf1, Ndufaf6, Ndufaf7, Ndufb10, Ndufb4, Ndufb5, Ndufb9, Ndufc1, Ndufc2, Ndufs1,
Ndufs2, Ndufs3, Ndufs4, Ndufs5, Ndufs6, Ndufs7, Ndufs8, Ndufv1, Ndufv2, Ndufv3, Necab1, Necap1, Nedd1, Nedd4l, Nedd8, Nedd9, Negr1, Neil1, Nek4, Nek7, Nek9, Nelfa, Nelfcd, Nell1, Nemp2,
Nenf, Net1, Neto1, Neu2, Neu3, Neurl1b, Neurl2, Neurl3, Nexn, Nfat5, Nfatc3, Nfe2l1, Nfia, Nfic, Nfil3, Nfkb2, Nfkbia, Nfkbib, Nfkbid, Nfkbiz, Nfrkb, Nfu1, Nfx1, Nfxl1, Nfya,
Nfyb, Ngdn, Ngef, Nhej1, Nherf1, Nhlrc2, Nhlrc3, Nhsl1, Niban2, Nim1k, Ninj2, Nip7, Nipal3, Nipbl, Nipsnap2, Nipsnap3a, Nipsnap3b, Nisch, Nit1, Nit2, Nkapd1, Nkg7, Nkiras1, Nkiras2, Nkrf,
Nktr, Nkx2-5, Nlrc5, Nlrp12, Nlrx1, Nmd3, Nme1, Nme3, Nme5, Nmnat1, Nmnat3, Nmrk1, Nmt1, Nmt2, Noazfp, Nob1, Noc2l, Nod1, Nol10, Nol11, Nol12, Nol4l, Nol6, Nol7, Nol9,
Nomo1, Nop10, Nop14, Nop16, Nop53, Nop56, Nopchap1, Nos1ap, Nos3, Nosip, Notch1, Notch4, Nova2, Npat, Npc1, Nphp3, Nploc4, Npm1, Nprl2, Nprl3, Nptn, Npy4r, Nr0b2, Nr1d2, Nr1h2,
Nr1h3, Nr2c1, Nr2c2, Nr3c2, Nr4a1, Nr4a2, Nr4a3, Nr5a1, Nrap, Nras, Nrbp1, Nrdc, Nrde2, Nrf1, Nrxn2, Nsa2, Nsd2, Nsd3, Nsdhl, Nsfl1c, Nsg2, Nsl1, Nsmaf, Nsmce1, Nsmce2,
Nsmce3, Nsmce4a, Nsun2, Nsun3, Nsun4, Nsun6, Nt5c2, Nt5c3, Nt5dc3, Ntan1, Ntaq1, Nthl1, Ntn1, Ntn3, Ntrk2, Nub1, Nubp2, Nucb1, Nucb2, Nucks1, Nudc, Nudt12, Nudt13, Nudt18, Nudt19,
Nudt2, Nudt21, Nudt4, Nudt5, Nudt8, Nudt9, Nuf2, Nufip2, Numb, Numbl, Nup107, Nup153, Nup155, Nup160, Nup205, Nup214, Nup43, Nup50, Nup54, Nup58, Nup85, Nup88, Nus1, Nusap1, Nutf2,
Nvl, Nxf1, Nxpe3, Nxt1, Nyap1, Oacyl, Oard1, Oasl1, Oasl2, Oaz1, Oaz2, Ociad1, Odad1, Odad3, Odc1, Odf2l, Odr4, Oga, Ogdhl, Ogfod1, Ogfod2, Ogg1, Ogt, Oip5, Oit3,
Ola1, Olfml3, Olig1, Oma1, Omd, Opa1, Opa3, Or1e30, Or1p1, Or2a51, Orai1, Orai2, Orc2, Orc3, Orc4, Orc5, Orc6, Orm1, Ormdl1, Ormdl3, Osbp, Osbpl1a, Osbpl2, Osbpl5, Osbpl7,
Osbpl8, Osbpl9, Oser1, Osgep, Osgepl1, Osgin1, Osgin2, Ost4, Ostc, Ostf1, Ostn, Otub1, Otud1, Otud3, Otud4, Otud5, Otud7b, Otulin, Otulinl, Ovca2, Oxnad1, Oxr1, Oxsm, Oxsr1, P2rx4,
P2rx7, P2ry10, P3h1, P3h3, P3h4, P4ha1, P4ha2, P4hb, P4htm, Pa2g4, Pabir1, Pabpc1, Pabpc4, Pabpn1, Pacc1, Pacrg, Pacs1, Paf1, Pafah1b1, Pafah1b2, Pafah2, Pag1, Pagr1a, Pagr1b, Paics,
Paip1, Paip2, Paip2b, Pak1ip1, Pakap, Palb2, Palm, Pals1, Pam16, Pan2, Pan3, Pank1, Pank2, Pank3, Panx1, Papola, Papolg, Papss1, Pard3, Parg, Park7, Parn, Parp6, Parp9, Pars2,
Parvb, Pask, Pate14, Pate2, Patj, Patl1, Patz1, Pawr, Paxbp1, Paxx, Pbdc1, Pbld1, Pbld2, Pbrm1, Pbx3, Pbx4, Pcbp1, Pcbp2, Pcbp3, Pcca, Pccb, Pcdh7, Pcdhgc3, Pcf11, Pcgf1,
Pcgf2, Pcgf3, Pcgf5, Pcgf6, Pcid2, Pcif1, Pck1, Pclo, Pcm1, Pcmtd1, Pcmtd2, Pcna, Pcnp, Pcnx1, Pcnx3, Pcnx4, Pcx, Pdcd10, Pdcd11, Pdcd2, Pdcd4, Pdcd5, Pdcl3, Pde12, Pde4a,
Pde4b, Pde4d, Pde6d, Pde7b, Pde8a, Pdf, Pdgfra, Pdhb, Pdia2, Pdia3, Pdia4, Pdia5, Pdia6, Pdik1l, Pdk1, Pdk2, Pdk3, Pdk4, Pdlim1, Pdlim5, Pdp1, Pdpr, Pdrg1, Pds5b, Pdss1,
Pdss2, Pdx1, Pdxdc1, Pdxk, Pdxp, Pdzd7, Pdzrn3, Pea15a, Peak1, Pebp1, Pecam1, Pecr, Peds1, Peli1, Pelo, Pemt, Pepd, Per1, Per2, Pet100, Pet117, Pex1, Pex10, Pex11g, Pex26,
Pex3, Pex6, Pex7, Pfas, Pfdn2, Pfdn5, Pfdn6, Pfkfb3, Pfkl, Pfkp, Pgam1, Pgam5, Pgap1, Pgbd5, Pgghg, Pggt1b, Pglyrp1, Pglyrp2, Pgm2l1, Pgpep1l, Pgrmc1, Pgrmc2, Pgs1, Phax, Phb1,
Phb2, Phc3, Phf12, Phf13, Phf20, Phf20l1, Phf21a, Phf23, Phf3, Phf7, Phf8, Phip, Phkg2, Phldb1, Phldb2, Phlpp1, Phrf1, Phtf2, Phxr4, Phyh, Phykpl, Pi4k2a, Pi4ka, Pi4kb, Pias1,
Pias2, Pias4, Picalm, Pierce2, Piezo1, Piga, Pigf, Pigg, Pigh, Pigo, Pigq, Pigs, Pigt, Pigu, Pigv, Pigx, Pih1d1, Pih1d2, Pik3c2a, Pik3c3, Pik3ca, Pik3cb, Pik3cd, Pik3cg, Pik3ip1,
Pik3r1, Pik3r2, Pik3r3, Pik3r4, Pik3r5, Pikfyve, Pim2, Pim3, Pink1, Pip4k2a, Pip4p1, Pip5k1a, Pip5k1c, Pithd1, Pitpna, Pitpnb, Pitpnc1, Pitrm1, Pitx3, Pkd1, Pkib, Pkig, Pkm, Pkmyt1, Pkn2,
Pkn3, Pknox1, Pla2g12a, Pla2g2c, Pla2g6, Plaa, Plag1, Plagl1, Plcb4, Plch2, Plcxd2, Pld3, Plec, Plekha1, Plekha2, Plekha3, Plekha4, Plekha5, Plekhf2, Plekhg2, Plekhg6, Plekhj1, Plekhm1, Plekhm3, Plekho1,
Plg, Plin3, Plk2, Plk4, Plod2, Plod3, Plpp1, Plpp3, Plpp5, Plrg1, Pmaip1, Pmepa1, Pmm1, Pmm2, Pmpcb, Pms1, Pnisr, Pnkd, Pnkp, Pno1, Pnpla2, Pnpla6, Pnpla7, Pnpla8, Pnpt1,
Pnrc1, Pnrc2, Poc1a, Poc1b, Podxl2, Pofut2, Poglut1, Pola2, Polb, Pold1, Pold2, Pold3, Pold4, Poldip2, Poldip3, Polg, Polg2, Polh, Poli, Polk, Polq, Polr1a, Polr1b, Polr1g, Polr2a,
Polr2b, Polr2c, Polr2e, Polr2h, Polr2i, Polr2j, Polr2l, Polr3a, Polr3b, Polr3c, Polr3e, Polr3g, Polr3h, Polr3k, Polrmt, Pomk, Pomt1, Pon2, Pop1, Pop7, Por, Pot1a, Pou2af1, Pou2f1, Pou2f2,
Pou6f1, Ppa1, Ppa2, Ppan, Ppara, Pparg, Ppargc1a, Ppat, Ppcdc, Ppcs, Ppdpf, Ppfia1, Ppfia3, Pphln1, Ppib, Ppic, Ppid, Ppie, Ppif, Ppil2, Ppil3, Ppil4, Ppip5k1, Ppip5k2, Ppm1a,
Ppm1b, Ppm1d, Ppm1g, Ppm1k, Ppm1l, Ppm1m, Ppme1, Ppox, Ppp1ca, Ppp1cb, Ppp1cc, Ppp1r10, Ppp1r11, Ppp1r12a, Ppp1r12b, Ppp1r12c, Ppp1r13b, Ppp1r13l, Ppp1r14a, Ppp1r14b, Ppp1r15a, Ppp1r15b, Ppp1r16a, Ppp1r16b, Ppp1r21,
Ppp1r37, Ppp1r3c, Ppp1r7, Ppp1r8, Ppp1r9b, Ppp2ca, Ppp2cb, Ppp2r1a, Ppp2r2a, Ppp2r3c, Ppp2r3d, Ppp2r5a, Ppp2r5b, Ppp2r5e, Ppp3ca, Ppp3cb, Ppp3cc, Ppp3r1, Ppp4c, Ppp4r1, Ppp4r2, Ppp4r3a, Ppp4r3b, Ppp4r4, Ppp5c,
Ppp6c, Ppp6r1, Ppp6r3, Pprc1, Ppt2, Ppwd1, Pramel12, Prcc, Prcp, Prdm1, Prdm15, Prdm4, Prdx1, Prdx5, Prdx6, Preb, Prelid1, Prelid3b, Prep, Prepl, Prex2, Prf1, Prickle1, Prickle3, Prim1,
Prim2, Primpol, Prkaa1, Prkab1, Prkab2, Prkacb, Prkag1, Prkag2, Prkar1a, Prkar1b, Prkar2b, Prkca, Prkcd, Prkce, Prkch, Prkci, Prkcsh, Prkcz, Prkd2, Prkdc, Prkn, Prkrip1, Prkx, Prlr, Prmt2,
Prmt3, Prmt5, Prmt6, Prmt9, Prob1, Proca1, Prorp, Pros1, Proser1, Prox1, Prox2, Prpf18, Prpf3, Prpf31, Prpf38b, Prpf39, Prpf4, Prpf40a, Prpf40b, Prpf6, Prps1, Prps1l3, Prpsap1, Prpsap2, Prr12,
Prr13, Prr14, Prr14l, Prr15, Prr29, Prr7, Prrc1, Prrg1, Prrg2, Prrx2, Prss36, Prss51, Prss55, Prxl2a, Prxl2b, Psap, Psd4, Psen1, Psen2, Psenen, Psip1, Psma2, Psma7, Psmb1, Psmb2,
Psmb5, Psmc3ip, Psmc4, Psmc5, Psmd1, Psmd10, Psmd11, Psmd12, Psmd13, Psmd2, Psmd4, Psmd6, Psmd7, Psmd8, Psmd9, Psme1, Psme2, Psme3ip1, Psme4, Psmf1, Psmg3, Pspc1, Psph, Pstk, Pstpip1,
Ptbp1, Ptbp2, Ptbp3, Ptcd1, Ptcd2, Ptcd3, Ptch1, Ptch2, Ptgds, Ptger4, Ptk2, Ptma, Ptov1, Ptpn1, Ptpn12, Ptpn13, Ptpn18, Ptpn2, Ptpn22, Ptpn4, Ptpn7, Ptpn9, Ptpra, Ptprc, Ptprd,
Pts, Pttg1ip, Pum2, Pum3, Pura, Purg, Pus3, Pus7l, Pusl1, Pvalb, Pwp2, Pwwp2a, Pxk, Pxmp4, Pxylp1, Pycr1, Pygl, Pygo1, Pzp2, Qki, Qrich1, Qsox1, Qsox2, Qtman, Qtrt2,
R3hcc1l, R3hdm1, Rab10, Rab11a, Rab11fip1, Rab12, Rab13, Rab14, Rab18, Rab1a, Rab1b, Rab21, Rab23, Rab24, Rab27a, Rab29, Rab2a, Rab30, Rab33b, Rab35, Rab37, Rab3a, Rab3gap2, Rab40b, Rab40c,
Rab43, Rab4b, Rab5a, Rab5b, Rab5c, Rab5if, Rab7, Rab8a, Rab8b, Rabac1, Rabgap1, Rabgap1l, Rabgef1, Rabggta, Rabggtb, Rabif, Rabl2, Rac1, Rad1, Rad17, Rad18, Rad21, Rad23a, Rad23b, Rad50,
Rad51, Rad51ap1, Rad52, Rad54b, Rad54l2, Rad9b, Rae1, Raf1, Rala, Ralb, Ralbp1, Ralgapa1, Ralgapa2, Ralgapb, Ralgds, Ralgps2, Raly, Ramac, Ramp1, Ramp2, Ran, Ranbp10, Ranbp2, Ranbp3, Ranbp3l,
Ranbp9, Rangap1, Rap1b, Rap1gds1, Rap2a, Rapgef1, Rapgef2, Rapgef6, Rara, Rarg, Rars1, Rars2, Rasa1, Rasa2, Rasal2, Rasgrp2, Rasgrp3, Rasgrp4, Rasl11b, Rassf1, Rassf3, Rassf5, Rassf6, Rassf7, Rb1cc1,
Rbak, Rbbp5, Rbbp6, Rbbp7, Rbbp8, Rbbp9, Rbfa, Rbks, Rbl2, Rbm10, Rbm12b1, Rbm12b2, Rbm15b, Rbm17, Rbm18, Rbm22, Rbm25, Rbm27, Rbm33, Rbm34, Rbm38, Rbm39, Rbm42, Rbm44, Rbm45,
Rbm47, Rbm48, Rbm4b, Rbm6, Rbm7, Rbms1, Rbmxl1, Rbp4, Rbpj, Rbsn, Rbx1, Rcan1, Rcan3, Rcbtb1, Rcbtb2, Rcc1, Rcc1l, Rcc2, Rccd1, Rchy1, Rcl1, Rcor1, Rcsd1, Rdh1, Rdh10,
Rdh11, Rdh13, Rdh14, Rdh16, Rdh16f1, Rdh16f2, Rdh7, Rdh9, Rdm1, Rec114, Recql, Reep3, Reep4, Rela, Relb, Relt, Reps1, Reps2, Rer1, Resf1, Retreg1, Retreg2, Retreg3, Retsat, Rev1,
Rev3l, Rex1bd, Rexo2, Rexo4, Rfc1, Rfc2, Rfc4, Rfesd, Rfk, Rft1, Rftn1, Rfx1, Rfx2, Rfx3, Rfx5, Rfx7, Rfx8, Rfxank, Rgcc, Rgs1, Rgs10, Rgs14, Rgs19, Rgs2, Rgs9bp,
Rgsl1, Rhbdd1, Rhbdd2, Rhbdf2, Rheb, Rhebl1, Rho, Rhoa, Rhobtb1, Rhof, Rhog, Rhot1, Rhpn2, Ribc1, Ric8a, Ric8b, Rictor, Rida, Rif1, Rimbp2, Rin3, Riok1, Riok2, Riok3, Ripk1,
Rita1, Rlf, Rmc1, Rmdn1, Rmi1, Rmi2, Rmnd1, Rmnd5a, Rmnd5b, Rnase12, Rnaseh2a, Rnasel, Rnf10, Rnf103, Rnf11, Rnf111, Rnf114, Rnf115, Rnf121, Rnf123, Rnf13, Rnf135, Rnf139, Rnf14, Rnf141,
Rnf144a, Rnf145, Rnf149, Rnf157, Rnf166, Rnf167, Rnf168, Rnf170, Rnf183, Rnf185, Rnf2, Rnf20, Rnf213, Rnf220, Rnf225, Rnf227, Rnf26, Rnf31, Rnf32, Rnf38, Rnf39, Rnf40, Rnf44, Rnf7, Rnf7l,
Rnf8, Rnft1, Rnft2, Rnh1, Rnmt, Rnpc3, Rnpep, Rnpepl1, Ro60, Robo2, Robo4, Rock1, Rom1, Ropn1l, Rorc, Rpa1, Rpain, Rpap3, Rpe65, Rpf1, Rpf2, Rpgr, Rpgrip1l, Rpia, Rpl10,
Rpl12, Rpl13a, Rpl14, Rpl15, Rpl18, Rpl18a, Rpl19, Rpl21, Rpl22, Rpl22l1, Rpl23, Rpl23a, Rpl26, Rpl27, Rpl28, Rpl29, Rpl3, Rpl31, Rpl35, Rpl35a, Rpl36, Rpl36a, Rpl37, Rpl37a, Rpl39,
Rpl4, Rpl41, Rpl5, Rpl6, Rpl7, Rpl7l1, Rpl9, Rplp0, Rplp1, Rplp2, Rpn1, Rpn2, Rpp14, Rpp25l, Rpp30, Rpp38, Rps10, Rps12, Rps13, Rps14, Rps16, Rps17, Rps19, Rps19bp1, Rps20,
Rps23, Rps25, Rps26, Rps27, Rps27a, Rps27l, Rps29, Rps3a1, Rps5, Rps6, Rps6ka1, Rps6ka2, Rps6ka3, Rps6ka5, Rps6kb1, Rps6kb2, Rps9, Rpsa, Rptor, Rrad, Rraga, Rragc, Rragd, Rras, Rras2,
Rrbp1, Rrm1, Rrm2, Rrn3, Rrp12, Rrp1b, Rrp7a, Rrp8, Rrs1, Rsad1, Rsad2, Rsbn1, Rsbn1l, Rsf1, Rsl1, Rsl1d1, Rsl24d1, Rspry1, Rsrc1, Rsrc2, Rsrp1, Rtca, Rtcb, Rtel1, Rtf2,
Rtl8b, Rtl9, Rtn2, Rtn3, Rtn4, Rtn4rl1, Rtraf, Rttn, Rubcn, Rufy3, Rundc3a, Rundc3b, Runx2, Runx3, Rusc2, Ruvbl1, Rwdd1, Rwdd3, Rxrb, Rxylt1, Rybp, S100a10, S100a3, S100pbp, Saa4,
Saal1, Sac3d1, Sack1d, Sacm1l, Sacs, Sae1, Safb, Safb2, Sag, Sall2, Samd14, Samd8, Samm50, Samtor, Sap30, Sap30l, Sar1a, Sar1b, Saraf, Sardh, Sarm1, Sars1, Sars2, Sart1, Sart3,
Sass6, Sat1, Satb1, Saxo2, Saxo6, Saysd1, Sbds, Sbf1, Sbf2, Sbk1, Sbno1, Sbno2, Sc5d, Scaf1, Scaf11, Scaf8, Scamp3, Scamp4, Scap, Scarb2, Scel, Scfd1, Scfd2, Scg5, Sclt1,
Scmh1, Scml4, Scn2b, Scn5a, Scn8a, Sco1, Scp2, Scpep1, Scrib, Scrn2, Scrn3, Sdad1, Sdcbp2, Sdccag8, Sde2, Sdf2, Sdf2l1, Sdf4, Sdha, Sdhaf2, Sdhaf4, Sdk1, Sec11a, Sec11c, Sec13,
Sec14l1, Sec14l4, Sec16a, Sec16b, Sec22c, Sec23a, Sec23b, Sec23ip, Sec24a, Sec24b, Sec24c, Sec24d, Sec31a, Sec61a1, Sec61g, Sec62, Sec63, Secisbp2l, Seh1l, Sel1l, Selenoi, Selenok, Selenom, Selenoo, Selenop,
Selenos, Selenow, Sell, Selp, Selplg, Sema4d, Sema5a, Sema6d, Senp1, Senp2, Senp3, Senp7, Senp8, Sephs1, Sephs2, Septin1, Septin10, Septin11, Septin2, Septin6, Septin7, Serac1, Serbp1, Serf2, Sergef,
Serinc1, Serinc3, Serinc5, Serp1, Serpina11, Serpina1b, Serpina1d, Serpina3f, Serpina3k, Serpina3m, Serpina3n, Serpina6, Serpinb2, Serpinb6b, Serpind1, Serpinf2, Serping1, Serpini1, Sertad1, Sesn1, Sesn3, Set, Setd1a, Setd3, Setd5,
Setmar, Setx, Sez6, Sf1, Sf3a2, Sf3a3, Sf3b1, Sf3b2, Sf3b6, Sfi1, Sfpq, Sfr1, Sft2d1, Sft2d2, Sfxn2, Sfxn3, Sfxn5, Sgce, Sgf29, Sgk1, Sgk3, Sgms1, Sgo1, Sgpl1, Sgpp1,
Sgta, Sh2b1, Sh2b3, Sh2d1a, Sh2d2a, Sh2d3c, Sh2d4a, Sh3bgrl2, Sh3bgrl3, Sh3bp1, Sh3bp2, Sh3bp4, Sh3bp5, Sh3bp5l, Sh3d19, Sh3gl1, Sh3glb1, Sh3glb2, Sh3kbp1, Sh3pxd2a, Sh3yl1, Sharpin, Shcbp1l, Shisa5, Shld1,
Shld2, Shmt1, Shpk, Shprh, Siah1a, Siah1b, Siah3, Sidt2, Sigmar1, Sik1, Sik2, Sik3, Sike1, Sil1, Sin3a, Sin3b, Sinhcaf, Sipa1l3, Siral2, Sirt2, Sirt3, Sirt4, Sirt6, Six4, Six5,
Ska1, Ska3, Skap2, Ski, Skic3, Skic8, Skil, Skp1, Skp2, Sla, Slain1, Slain2, Slamf6, Slbp, Slc10a1, Slc10a2, Slc10a6, Slc10a7, Slc12a6, Slc12a9, Slc13a4, Slc15a2, Slc15a4, Slc16a1, Slc16a12,
Slc16a2, Slc16a3, Slc16a5, Slc16a6, Slc17a5, Slc1a1, Slc1a4, Slc20a1, Slc22a20, Slc22a21, Slc22a23, Slc22a26, Slc22a5, Slc22a7, Slc23a1, Slc25a11, Slc25a12, Slc25a13, Slc25a16, Slc25a17, Slc25a19, Slc25a22, Slc25a23, Slc25a25, Slc25a27,
Slc25a28, Slc25a29, Slc25a3, Slc25a32, Slc25a34, Slc25a36, Slc25a39, Slc25a4, Slc25a40, Slc25a42, Slc25a45, Slc25a46, Slc25a47, Slc25a5, Slc25a51, Slc25a53, Slc26a1, Slc26a11, Slc26a6, Slc27a2, Slc27a4, Slc29a1, Slc2a9, Slc30a1, Slc30a2,
Slc30a3, Slc30a5, Slc31a1, Slc31a2, Slc33a1, Slc33a2, Slc35a1, Slc35a3, Slc35a4, Slc35b1, Slc35b2, Slc35b3, Slc35b4, Slc35c1, Slc35d1, Slc35e1, Slc35e2, Slc35e3, Slc35e4, Slc35f5, Slc35h1, Slc37a1, Slc37a3, Slc37a4, Slc38a10,
Slc38a12, Slc38a2, Slc38a7, Slc38a9, Slc39a13, Slc39a14, Slc39a3, Slc39a4, Slc39a7, Slc39a8, Slc3a2, Slc41a1, Slc43a2, Slc44a1, Slc45a3, Slc46a3, Slc48a1, Slc49a4, Slc4a1ap, Slc4a2, Slc50a1, Slc52a2, Slc5a1, Slc5a6, Slc66a3,
Slc67a1, Slc67a2, Slc6a12, Slc6a16, Slc6a17, Slc6a6, Slc71a2, Slc72a1, Slc75a1, Slc7a1, Slc7a15, Slc7a2, Slc7a4, Slc7a5, Slc7a6, Slc9a1, Slc9a8, Slc9b2, Slc9d1, Slco3a1, Slirp, Slit2, Slk, Slmap, Sltm,
Slu7, Slx4, Slx4ip, Slx9, Smad1, Smad2, Smad3, Smad4, Smad7, Smap2, Smarca4, Smarca5, Smarcal1, Smarcb1, Smarcc1, Smarcc2, Smarcd1, Smarcd2, Smarcd3, Smarce1, Smc1a, Smc3, Smc4, Smc5, Smchd1,
Smcr8, Smdt1, Smg1, Smg5, Smg7, Smg9, Smim11, Smim12, Smim13, Smim14, Smim29, Smim30, Smim33, Smim35, Smim7, Smim8, Smndc1, Smox, Smpd1, Smpd3, Smpdl3a, Smu1, Smurf1, Smyd1, Smyd2,
Smyd3, Smyd4, Snai1, Snai2, Snap23, Snap29, Snapc2, Snapc3, Snapc5, Snapin, Snd1, Snhg16, Snn, Snrk, Snrnp200, Snrnp25, Snrnp27, Snrnp35, Snrnp40, Snrnp48, Snrnp70, Snrpa, Snrpa1, Snrpb2, Snrpd3,
Snrpe, Snrpf, Snrpg, Snupn, Snw1, Snx1, Snx11, Snx12, Snx13, Snx14, Snx15, Snx16, Snx17, Snx18, Snx19, Snx20, Snx21, Snx27, Snx29, Snx3, Snx30, Snx33, Snx4, Snx5, Snx7,
Snx8, Soat1, Soat2, Socs1, Socs2, Socs3, Socs7, Sod1, Son, Sorbs3, Sos1, Sowahc, Sox12, Sp1, Sp2, Sp3, Sp4, Spaca1, Spaca6, Spag4, Spag6, Spart, Spast, Spata1, Spata13,
Spata19, Spata20, Spata3, Spata31e2, Spata33, Spata6, Spc24, Spc25, Spcs1, Spcs2, Spcs3, Spdl1, Spdye4b, Specc1, Specc1l, Speg, Spg11, Spg7, Sphk2, Spice1, Spin1, Spindoc, Spink10, Spire2, Spmip8,
Spns1, Spo11, Spop, Spopl, Spout1, Sppl2b, Sppl3, Spr, Spred1, Spred2, Spring1, Sprtn, Spry1, Spryd7, Spsb2, Spsb3, Spta1, Sptan1, Sptbn1, Sptlc2, Sptssa, Spty2d1, Sqor, Sqstm1, Sra1,
Srcap, Srd5a1, Srd5a3, Srebf1, Srebf2, Srek1ip1, Srf, Srfbp1, Srgap2, Srgap3, Srgn, Sri, Srl, Srp14, Srp19, Srp68, Srp9, Srpra, Srprb, Srrm1, Srrm2, Srrm3, Srrt, Srsf1, Srsf10,
Srsf11, Srsf2, Srsf5, Srsf6, Srsf7, Srsf9, Srxn1, Ss18, Ss18l1, Ssb, Ssbp1, Ssbp2, Ssbp3, Ssc4d, Ssh2, Ssmem1, Ssna1, Ssr2, Ssr3, Ssrp1, Ssu72, St13, St3gal2, St3gal3, St3gal6,
St6gal1, St6galnac2, St6galnac3, St6galnac4, St6galnac6, St7, St8sia1, St8sia4, Stac3, Stag1, Stag2, Stam, Stam2, Stambpl1, Stap1, Stard3nl, Stard4, Stard5, Stard7, Stard9, Stat3, Stat5a, Stat5b, Stat6, Stau1,
Stim1, Stim2, Stk10, Stk11, Stk11ip, Stk24, Stk25, Stk3, Stk32c, Stk38, Stk38l, Stk40, Stkld1, Stmn1, Stn1, Stom, Stox2, Stpg1, Stra6l, Strada, Stradb, Strap, Strbp, Strip1, Strn3,
Stt3a, Stt3b, Stx12, Stx16, Stx1a, Stx2, Stx4a, Stx5a, Stx7, Stx8, Stxbp1, Stxbp2, Stxbp3, Stxbp4, Stxbp5, Styk1, Sucla2, Suclg1, Suco, Suds3, Sufu, Sugct, Sugp1, Sugp2, Sult1a1,
Sult1b1, Sult2a8, Sumf2, Sumo1, Sumo2, Sumo3, Sun2, Sun3, Supt16, Supt3, Supt4a, Supt7l, Supv3l1, Surf4, Surf6, Susd3, Susd6, Suz12, Svbp, Svil, Svop, Swap70, Swi5, Swsap1, Swt1,
Syde2, Syf2, Sympk, Syn1, Syn3, Syncrip, Syne2, Syne3, Syngap1, Syngr1, Synj1, Synj2, Syp, Sys1, Syt3, Syt5, Szrd1, Tab1, Tab2, Tacc1, Tacc2, Tacc3, Taco1, Tada2b, Tada3,
Taf13, Taf15, Taf1a, Taf1b, Taf1c, Taf3, Taf4b, Taf5, Taf5l, Taf6, Taf6l, Taf8, Taf9, Tafa5, Tagap, Tal1, Tanc1, Taok2, Taok3, Tapbpl, Tapt1, Tarbp1, Tarbp2, Tardbp, Tars1,
Tas1r1, Tasor2, Tasp1, Tatdn1, Tatdn2, Tatdn3, Tax1bp1, Taz, Tbc1d1, Tbc1d10a, Tbc1d10b, Tbc1d10c, Tbc1d12, Tbc1d13, Tbc1d14, Tbc1d15, Tbc1d17, Tbc1d19, Tbc1d2, Tbc1d20, Tbc1d22a, Tbc1d23, Tbc1d24, Tbc1d2b, Tbc1d31,
Tbc1d7, Tbc1d8b, Tbc1d9b, Tbca, Tbcd, Tbce, Tbcel, Tbck, Tbk1, Tbkbp1, Tbl1x, Tbl1xr1, Tbl2, Tbl3, Tbp, Tbpl1, Tbrg1, Tbx2, Tbx3, Tbx6, Tcaim, Tcea2, Tceanc2, Tcerg1, Tcf12,
Tcf3, Tcf4, Tcf7, Tcf7l2, Tcirg1, Tcp1, Tcp11l1, Tcp11l2, Tcta, Tdp1, Tdp2, Tdrd3, Tdrd7, Tecr, Tedc1, Tedc2, Tef, Tek, Telo2, Ten1, Tenm4, Tent2, Tent4a, Tent4b, Tent5b,
Tent5d, Terf2, Tes, Tesmin, Tespa1, Tet2, Tet3, Tex10, Tex2, Tex261, Tex264, Tex30, Tfam, Tfap4, Tfb2m, Tfdp1, Tfdp2, Tfeb, Tfg, Tfip11, Tfpt, Tfrc, Tgds, Tgfa, Tgfb1,
Tgfbr2, Tgfbrap1, Tgif1, Tgif2, Tgm2, Tgs1, Tha1, Thada, Thap1, Thap11, Thap12, Thap2, Thap4, Thap7, Thbs3, Them4, Them6, Them7, Thg1l, Thnsl1, Thoc1, Thoc2, Thoc3, Thoc6, Thoc7,
Thop1, Thra, Thrap3, Thtpa, Thumpd1, Thyn1, Tia1, Tial1, Ticrr, Tigd2, Tigd5, Tigit, Timeless, Timm10, Timm10b, Timm13, Timm17a, Timm21, Timm22, Timm23, Timm29, Timm44, Timm9, Tiparp, Tipin,
Tiprl, Tirap, Tlcd1, Tlcd4, Tle1, Tle3, Tle4, Tle6, Tlk1, Tlk2, Tln1, Tlnrd1, Tlr11, Tlr6, Tm2d2, Tm2d3, Tm4sf4, Tm6sf1, Tm7sf3, Tm9sf1, Tm9sf2, Tm9sf3, Tm9sf4, Tma7, Tmbim1,
Tmbim4, Tmbim6, Tmc6, Tmc8, Tmcc1, Tmcc3, Tmco1, Tmco6, Tmed10, Tmed2, Tmed3, Tmed4, Tmed5, Tmed7, Tmed9, Tmem106b, Tmem106c, Tmem107, Tmem11, Tmem115, Tmem116, Tmem120b, Tmem126b, Tmem127, Tmem129,
Tmem131, Tmem131l, Tmem135, Tmem140, Tmem147, Tmem14a, Tmem160, Tmem161a, Tmem161b, Tmem164, Tmem167, Tmem167b, Tmem168, Tmem169, Tmem170, Tmem170b, Tmem175, Tmem179b, Tmem191, Tmem192, Tmem200c, Tmem201, Tmem203, Tmem209, Tmem210,
Tmem214, Tmem216, Tmem222, Tmem223, Tmem229b, Tmem230, Tmem233, Tmem237, Tmem242, Tmem243, Tmem245, Tmem248, Tmem258, Tmem259, Tmem260, Tmem38a, Tmem39a, Tmem42, Tmem43, Tmem50a, Tmem59, Tmem60, Tmem63a, Tmem63b, Tmem65,
Tmem68, Tmem71, Tmem79, Tmem80, Tmem87b, Tmem8b, Tmem94, Tmem97, Tmem9b, Tmf1, Tmie, Tmod3, Tmpo, Tmppe, Tmprss5, Tmprss6, Tmprss7, Tmsb10, Tmt1b, Tmtc3, Tmub1, Tmx3, Tmx4, Tnfaip1, Tnfaip3,
Tnfaip8, Tnfrsf12a, Tnfrsf13b, Tnfrsf14, Tnfrsf23, Tnik, Tnip1, Tnip2, Tnk2, Tnks, Tnks2, Tnnt2, Tnpo1, Tnpo2, Tnpo3, Tnrc18, Tnrc6a, Tnrc6b, Tnrc6c, Tns1, Tns4, Tob1, Tob2, Toe1, Togaram1,
Tomm22, Tomm34, Tomm5, Tomm6, Tomm7, Tomm70a, Top1, Top1mt, Top3a, Top3b, Topbp1, Topors, Toporsl, Tor1aip1, Tor1aip2, Tor2a, Tor3a, Tox2, Tpcn2, Tpd52, Tpd52l2, Tpgs2, Tpi1, Tpk1, Tpm1,
Tpm3, Tpmt, Tpp2, Tpr, Tprg1l, Tpst2, Tpt1, Tpx2, Tra2b, Trabd, Traf2, Traf3, Traf3ip3, Traf4, Traf7, Trak2, Tram1, Trap1, Trappc10, Trappc13, Trappc2l, Trappc3, Trappc6a, Trappc8, Trbv12-1,
Trex1, Trf, Trhde, Triap1, Trib1, Trib2, Trib3, Trim11, Trim13, Trim17, Trim2, Trim23, Trim27, Trim28, Trim35, Trim41, Trim44, Trim46, Trim47, Trim54, Trim56, Trim59, Trim63, Trim68, Trio,
Trip11, Trip12, Trip4, Trmt1, Trmt10a, Trmt10b, Trmt10c, Trmt11, Trmt112, Trmt13, Trmt1l, Trmt2b, Trmu, Trnau1ap, Trp53, Trp53bp1, Trp53bp2, Trp53i11, Trp53inp1, Trp53rkb, Trpc4ap, Trpm4, Trpm7, Trpm8, Trrap,
Trub1, Trub2, Tsacc, Tsc1, Tsc2, Tsc22d1, Tsc22d2, Tsc22d3, Tsc22d4, Tsen15, Tsen2, Tsen34, Tsen54, Tsfm, Tsg101, Tsga10, Tshz1, Tshz2, Tsn, Tsnax, Tsnaxip1, Tspan12, Tspan13, Tspan14, Tspan4,
Tspan9, Tspyl1, Tssc4, Tssk6, Tstd2, Ttbk2, Ttc13, Ttc14, Ttc24, Ttc32, Ttc33, Ttc39c, Ttc39d, Ttc4, Ttc41, Ttc5, Ttc7, Ttc9c, Tti2, Ttll3, Ttll5, Ttpal, Ttyh3, Tuba1a, Tuba1b,
Tubb2a, Tubb4b, Tubb5, Tubd1, Tube1, Tubg1, Tubg2, Tubgcp2, Tubgcp3, Tubgcp4, Tubgcp5, Tubgcp6, Tufm, Tulp4, Tut1, Tut4, Tut7, Tvp23b, Twf1, Twf2, Twsg1, Txk, Txlna, Txlnb, Txn2,
Txndc11, Txndc12, Txndc16, Txndc5, Txndc9, Txnip, Txnl1, Txnl4a, Txnl4b, Txnrd1, Txnrd2, Tyw1, Tyw5, Tzmp1, U2af1, U2af1l4, U2af2, U2surp, Uba2, Uba5, Uba52, Uba6, Uba7, Ubac1, Ubald1,
Ubald2, Ubap2, Ubash3a, Ubb, Ubc, Ube2b, Ube2d2a, Ube2d3, Ube2e1, Ube2e2, Ube2e3, Ube2f, Ube2g1, Ube2g2, Ube2h, Ube2i, Ube2j2, Ube2k, Ube2m, Ube2n, Ube2o, Ube2q1, Ube2q2, Ube2r2, Ube2s,
Ube2v1, Ube2w, Ube2z, Ube3a, Ube3b, Ube3c, Ube4a, Ubfd1, Ubl3, Ubl5, Ubl7, Ublcp1, Ubn1, Ubn2, Ubox5, Ubp1, Ubqln1, Ubqln4, Ubr2, Ubr4, Ubr5, Ubtd1, Ubxn10, Ubxn2a, Ubxn2b,
Ubxn4, Ubxn6, Ubxn7, Ubxn8, Uchl5, Uckl1, Ucp2, Ufd1, Ufl1, Ufsp1, Ufsp2, Uggt1, Uggt2, Ugt2b1, Ugt2b35, Ugt2b36, Uhrf2, Uimc1, Ulk2, Ulk4, Unc13a, Unc45a, Unc50, Unc79, Ung,
Unk, Uox, Upb1, Upf1, Upf2, Upf3a, Upp1, Upp2, Uqcc2, Uqcc3, Uqcc4, Uqcc6, Uqcr10, Uqcrc1, Uqcrc2, Uqcrfs1, Uqcrh, Uqcrq, Urad, Urb1, Urb2, Urm1, Uroc1, Urod, Usb1,
Use1, Usf1, Ush1c, Uso1, Usp1, Usp10, Usp12, Usp14, Usp15, Usp16, Usp19, Usp2, Usp20, Usp21, Usp22, Usp24, Usp25, Usp28, Usp3, Usp30, Usp31, Usp34, Usp35, Usp36, Usp37,
Usp38, Usp40, Usp42, Usp45, Usp46, Usp47, Usp48, Usp5, Usp53, Usp6nl, Usp9x, Uspl1, Ust, Utp11, Utp14a, Utp15, Utp18, Utp20, Utp23, Utp25, Utp3, Utp4, Uvssa, Uxs1, Vac14,
Vamp1, Vamp2, Vamp3, Vamp4, Vapb, Vars2, Vasp, Vav2, Vcf1, Vcf2, Vcp, Vcpip1, Vcpkmt, Vdac3, Vezf1, Vgf, Vgll4, Vhl, Vil1, Vipas39, Vipr1, Virma, Vkorc1, Vkorc1l1, Vma12,
Vmac, Vmn1r4, Vmp1, Vnn3, Vopp1, Vpreb1a, Vps11, Vps13a, Vps13b, Vps13c, Vps13d, Vps18, Vps25, Vps26a, Vps26b, Vps28, Vps29, Vps33a, Vps35l, Vps36, Vps37a, Vps37b, Vps37d, Vps39, Vps41,
Vps45, Vps4a, Vps50, Vps51, Vps54, Vps72, Vps8, Vps9d1, Vrk1, Vrk2, Vrk3, Vsir, Vti1b, Vwa3a, Vwa3b, Vwa5b1, Vwf, Wac, Wapl, Wars1, Wars2, Wasf1, Wasf2, Washc1, Washc4,
Washc5, Wasl, Wbp1, Wbp11, Wbp2, Wbp4, Wdcp, Wdfy1, Wdfy2, Wdpcp, Wdr1, Wdr11, Wdr12, Wdr18, Wdr19, Wdr25, Wdr26, Wdr31, Wdr33, Wdr36, Wdr4, Wdr43, Wdr45, Wdr45b, Wdr46,
Wdr47, Wdr48, Wdr5, Wdr53, Wdr59, Wdr5b, Wdr62, Wdr7, Wdr73, Wdr75, Wdr77, Wdr81, Wdr82, Wdr83, Wdr89, Wdr90, Wdsub1, Wdtc1, Wfdc16, Wfdc3, Whamm, Whr1, Wipf1, Wipf2, Wipi1,
Wipi2, Wiz, Wnk1, Wnt11, Wnt5a, Wnt5b, Wrap53, Wrn, Wrnip1, Wsb1, Wtap, Wwox, Wwp1, Xab2, Xbp1, Xk, Xkr5, Xkrx, Xndc1, Xntrpc, Xpa, Xpc, Xpnpep1, Xpnpep3, Xpo1,
Xpo4, Xpo5, Xpo6, Xpo7, Xpot, Xrcc1, Xrcc2, Xrcc4, Xrcc6, Xrn1, Xrn2, Xrra1, Xtbd1, Xxylt1, Yaf2, Yars1, Yars2, Ybey, Yeats4, Yes1, Yif1a, Yif1b, Yipf2, Yipf4, Yipf5,
Yipf6, Yjefn3, Yju2, Ylpm1, Yme1l1, Ypel3, Ypel5, Yrdc, Ythdc1, Ythdf1, Ythdf2, Ythdf3, Ywhag, Ywhah, Ywhaz, Yy2, Zap70, Zbed4, Zbed6, Zbtb1, Zbtb10, Zbtb11, Zbtb14, Zbtb16, Zbtb17,
Zbtb18, Zbtb2, Zbtb20, Zbtb21, Zbtb24, Zbtb25, Zbtb34, Zbtb35, Zbtb38, Zbtb39, Zbtb4, Zbtb40, Zbtb41, Zbtb43, Zbtb44, Zbtb48, Zbtb49, Zbtb5, Zbtb7a, Zbtb7b, Zc3h10, Zc3h11a, Zc3h13, Zc3h14, Zc3h15,
Zc3h18, Zc3h4, Zc3h6, Zc3h7a, Zc3h8, Zc3hav1, Zc3hc1, Zc4h2, Zcchc12, Zcchc17, Zcchc2, Zcchc4, Zcchc7, Zcchc8, Zcrb1, Zcwpw1, Zdhhc12, Zdhhc16, Zdhhc17, Zdhhc18, Zdhhc20, Zdhhc23, Zdhhc3, Zdhhc4, Zeb1,
Zeb2, Zer1, Zfand2a, Zfand4, Zfand5, Zfas1, Zfat, Zfc3h1, Zfhx2, Zfp1, Zfp101, Zfp106, Zfp110, Zfp111, Zfp112, Zfp113, Zfp12, Zfp120, Zfp142, Zfp143, Zfp146, Zfp148, Zfp157, Zfp169, Zfp174,
Zfp180, Zfp182, Zfp189, Zfp2, Zfp213, Zfp217, Zfp219, Zfp229, Zfp235, Zfp236, Zfp24, Zfp251, Zfp26, Zfp260, Zfp263, Zfp266, Zfp27, Zfp273, Zfp276, Zfp277, Zfp28, Zfp280b, Zfp280c, Zfp280d, Zfp281,
Zfp282, Zfp292, Zfp318, Zfp319, Zfp326, Zfp335, Zfp341, Zfp35, Zfp354a, Zfp354b, Zfp354c, Zfp36, Zfp365, Zfp367, Zfp369, Zfp36l1, Zfp36l2, Zfp382, Zfp383, Zfp384, Zfp395, Zfp397, Zfp398, Zfp40, Zfp407,
Zfp408, Zfp41, Zfp422, Zfp423, Zfp428, Zfp429, Zfp438, Zfp444, Zfp446, Zfp451, Zfp454, Zfp455, Zfp457, Zfp46, Zfp473, Zfp493, Zfp51, Zfp511, Zfp512, Zfp513, Zfp516, Zfp518b, Zfp523, Zfp524, Zfp54,
Zfp551, Zfp553, Zfp558, Zfp560, Zfp566, Zfp568, Zfp574, Zfp580, Zfp595, Zfp597, Zfp598, Zfp605, Zfp606, Zfp607b, Zfp608, Zfp617, Zfp622, Zfp628, Zfp637, Zfp638, Zfp639, Zfp64, Zfp646, Zfp65, Zfp652,
Zfp653, Zfp655, Zfp658, Zfp661, Zfp664, Zfp668, Zfp672, Zfp687, Zfp688, Zfp69, Zfp691, Zfp692, Zfp696, Zfp703, Zfp704, Zfp706, Zfp707, Zfp708, Zfp712, Zfp715, Zfp719, Zfp729a, Zfp729b, Zfp738, Zfp74,
Zfp740, Zfp746, Zfp748, Zfp759, Zfp768, Zfp777, Zfp784, Zfp787, Zfp809, Zfp810, Zfp82, Zfp821, Zfp825, Zfp827, Zfp830, Zfp839, Zfp84, Zfp846, Zfp85, Zfp850, Zfp865, Zfp866, Zfp868, Zfp871, Zfp874a,
Zfp874b, Zfp879, Zfp882, Zfp90, Zfp91, Zfp93, Zfp933, Zfp935, Zfp94, Zfp940, Zfp942, Zfp943, Zfp945, Zfp948, Zfp949, Zfp950, Zfp954, Zfp956, Zfp958, Zfp961, Zfp982, Zfpl1, Zfpm1, Zfr, Zfr2,
Zfx, Zfyve1, Zfyve16, Zfyve19, Zfyve27, Zfyve9, Zhx1, Zhx2, Zhx3, Zim1, Zkscan1, Zkscan14, Zkscan2, Zkscan3, Zkscan5, Zkscan6, Zkscan8, Zmat1, Zmat3, Zmat5, Zmiz1, Zmiz2, Zmpste24, Zmym1, Zmym2,
Zmym4, Zmynd10, Zmynd12, Zmynd19, Zmynd8, Znfx1, Zng1, Znhit1, Znhit3, Znrd2, Znrf1, Znrf3, Zpbp, Zpbp2, Zpr1, Zranb1, Zranb2, Zranb3, Zrsr2, Zrsr2-ps1, Zscan12, Zscan2, Zscan20, Zscan21, Zscan22,
Zscan29, Zswim3, Zswim4, Zswim6, Zswim8, Zswim9, Zw10, Zwilch, Zxdc, Zyg11b, Zzz3

Transcription factor: Foxo1 (forkhead box O1)
